Disease: Charcot-Marie-Tooth disease axonal type 2S
Species: Rattus norvegicus
Database: Alliance of Genome Resources disease annotations
Description: A Charcot-Marie-Tooth disease type 2 that has material basis in homozygous or compound heterozygous mutation in the IGHMBP2 gene on chromosome 11q13.
Identifier: DOID:0110171
Synonyms: autosomal recessive axonal Charcot-Marie-Tooth type 2S; CHARCOT-MARIE-TOOTH DISEASE, AXONAL, AUTOSOMAL RECESSIVE, TYPE 2S; Charcot-Marie-Tooth disease type 2S; Charcot-Marie-Tooth neuropathy, type 2S; CMT2S
Parent terms: is a Charcot-Marie-Tooth disease type 2; is a autosomal recessive disease
Evidence codes: IEA electronic annotation

Associated genes (1):
- Ighmbp2 (immunoglobulin mu DNA binding protein 2): implicated via orthology, IEA based on HCS1 (Sce), IGHMBP2 (Hsa), Ighmbp2 (Mmu)
